Phenotype: Clinodactyly
Species: Homo sapiens
Database: Human Phenotype Ontology gene annotations
Description: An angulation of a digit at an interphalangeal joint in the plane of the palm (finger) or sole (toe).
Identifier: HP:0030084
Synonyms: Permanent curving of the finger
Parent terms: is a Abnormal digit morphology
Child terms with annotated genes: Toe clinodactyly (35); Finger clinodactyly (480)
Further genes annotated only to more specific terms: 417

Genes with this phenotype in their diseases (203):
- MED25: Basel-Vanagaite-Smirin-Yosef syndrome (ORPHA:464738, occasional)
- WNT7A (Wnt family member 7A): Fuhrmann syndrome (OMIM:228930)
- PGAP2: Hyperphosphatasia-intellectual disability syndrome (ORPHA:247262, occasional)
- HUWE1: intellectual developmental disorder, X-linked, syndromic, Turner type (OMIM:309590)
- CIROZ: visceral heterotaxy 14 (OMIM:621080, 1/1)
- TBCK: TBCK-related encephalopathy-severe hypotonia-craniofacial dysmorphism syndrome (ORPHA:488632, very rare)
- FBXO11: intellectual developmental disorder with dysmorphic facies and behavioral abnormalities (OMIM:618089, 3/20)
- ITCH: syndromic multisystem autoimmune disease due to ITCH deficiency (OMIM:613385); Syndromic multisystem autoimmune disease due to Itch deficiency (ORPHA:228426, occasional)
- PGAP3: Hyperphosphatasia-intellectual disability syndrome (ORPHA:247262, occasional)
- IGF1: Growth delay due to insulin-like growth factor type 1 deficiency (ORPHA:73272, frequent)
- IFT122: cranioectodermal dysplasia 1 (OMIM:218330)
- KCNN3: Zimmermann-Laband syndrome 3 (OMIM:618658)
- AHDC1: AHDC1-related intellectual disability - obstructive sleep apnea - mild dysmorphism syndrome (OMIM:615829, 2/5)
- CEP57: mosaic variegated aneuploidy syndrome 2 (OMIM:614114, 2/4)
- NAA10: microphthalmia, syndromic 1 (OMIM:309800, 4/4)
- FAT4: van Maldergem syndrome 2 (OMIM:615546)
- XYLT1: XYLT1-CDG (ORPHA:370930, frequent)
- SNHG14: Prader-Willi syndrome (OMIM:176270)
- CPLANE1: orofaciodigital syndrome type 6 (OMIM:277170)
- POLR3A: Wiedemann-Rautenstrauch syndrome (OMIM:264090, 1/3)
- FLNA: terminal osseous dysplasia-pigmentary defects syndrome (OMIM:300244, 4/5); Terminal osseous dysplasia-pigmentary defects syndrome (ORPHA:88630, frequent); heterotopia, periventricular, X-linked dominant (OMIM:300049, 1/1)
- NPAP1: Prader-Willi syndrome (OMIM:176270)
- FGFR2: Lacrimoauriculodentodigital syndrome (ORPHA:2363, occasional)
- GINS3: Meier-Gorlin syndrome 9 (OMIM:621512, 3/6)
- RTL1: Temple syndrome due to paternal 14q32.2 hypomethylation (ORPHA:254531, occasional); Temple syndrome due to paternal 14q32.2 microdeletion (ORPHA:254525, occasional); Temple syndrome due to maternal uniparental disomy of chromosome 14 (ORPHA:96184, occasional)
- OGT: intellectual developmental disorder, X-linked 106 (OMIM:300997, 2/2)
- RBM10: TARP syndrome (OMIM:311900); TARP syndrome (ORPHA:2886, occasional)
- EBF3: Distal deletion 10q syndrome (ORPHA:96148, frequent)
- IL11RA (interleukin 11 receptor subunit alpha): craniosynostosis and dental anomalies (OMIM:614188, occasional)
- WDR35: cranioectodermal dysplasia 2 (OMIM:613610)
- SNX14: Intellectual disability-coarse face-macrocephaly-cerebellar hypotrophy syndrome (ORPHA:397709, occasional); autosomal recessive spinocerebellar ataxia 20 (OMIM:616354, 10/22)
- MTRR: Methylcobalamin deficiency type cblE (ORPHA:2169, occasional)
- CDC42: Takenouchi-Kosaki syndrome (OMIM:616737); Takenouchi-Kosaki syndrome (ORPHA:487796, occasional)
- FGFR3: Lacrimoauriculodentodigital syndrome (ORPHA:2363, occasional); Muenke syndrome (OMIM:602849, 10/47)
- OBSL1: 3M syndrome 2 (OMIM:612921, 1/1)
- LMNA: heart-hand syndrome, Slovenian type (OMIM:610140)
- ALG3: ALG3-congenital disorder of glycosylation (OMIM:601110)
- TCTN3: orofaciodigital syndrome IV (OMIM:258860)
- NOG: tarsal-carpal coalition syndrome (OMIM:186570)
- TRMT10A: Primary microcephaly-mild intellectual disability-young-onset diabetes syndrome (ORPHA:391408, occasional)
- CD96: C syndrome (OMIM:211750)
- BLTP1: Alkuraya-Kucinskas syndrome (OMIM:617822)
- SLC35A1: SLC35A1-congenital disorder of glycosylation (OMIM:603585)
- MYOD1: myopathy, congenital, with diaphragmatic defects, respiratory insufficiency, and dysmorphic facies (OMIM:618975, 1/1)
- CAMSAP1: cortical dysplasia, complex, with other brain malformations 12 (OMIM:620316, 2/7)
- DVL3: autosomal dominant Robinow syndrome 3 (OMIM:616894, 4/4)
- CILK1: Cranioectodermal dysplasia 6 (OMIM:621337, 1/4)
- SMC5: Atelis syndrome 2 (OMIM:620185, 2/4)
- PIEZO2: arthrogryposis- oculomotor limitation-electroretinal anomalies syndrome (OMIM:108145)
- ESCO2: Roberts-SC phocomelia syndrome (OMIM:268300)
- SIN3A: chromosome 15q24 deletion syndrome (OMIM:613406, 2/10); 15q24 microdeletion syndrome (ORPHA:94065, occasional); SIN3-related intellectual disability syndrome due to a point mutation (ORPHA:500166, occasional)
- SF3B4: Nager acrofacial dysostosis (OMIM:154400)
- PIGO: Hyperphosphatasia-intellectual disability syndrome (ORPHA:247262, occasional)
- NXN: robinow syndrome, autosomal recessive 2 (OMIM:618529, 3/3)
- PUF60: 8q24.3 microdeletion syndrome (OMIM:615583)
- TASP1: Suleiman-El-Hattab syndrome (OMIM:618950, 1/4)
- GRB10: Silver-Russell syndrome due to maternal uniparental disomy of chromosome 7 (ORPHA:96182, frequent)
- PIGY: Hyperphosphatasia-intellectual disability syndrome (ORPHA:247262, occasional)
- CACNA1G: spinocerebellar ataxia 42, early-onset, severe, with neurodevelopmental deficits (OMIM:618087, 2/4)
- SPRED2: Noonan syndrome 14 (OMIM:619745, 1/4)
- PPP2R5C: Houge-Janssens syndrome 4 (OMIM:621185, 1/24)
- KDM2B: neurodevelopmental disorder with congenital cardiac defects and variable renal and ocular abnormalities (OMIM:621474, 1/1)
- MED16: Guillouet-Gordon syndrome (OMIM:621220, 1/1)
- TRPV4: autosomal dominant brachyolmia (OMIM:113500); scapuloperoneal spinal muscular atrophy, autosomal dominant (OMIM:181405)
- CDK10: Al Kaissi syndrome (OMIM:617694, 1/9)
- MKS1: Meckel syndrome, type 1 (OMIM:249000)
- PAH: Maternal phenylketonuria syndrome (ORPHA:2209, very rare)
- TRIP12: Clark-Baraitser syndrome (OMIM:617752)
- CLCF1: cold-induced sweating syndrome 2 (OMIM:610313, 1/1)
- SNORD116-1: Prader-Willi syndrome (OMIM:176270)
- PIK3C2A (phosphatidylinositol-4-phosphate 3-kinase catalytic subunit type 2 alpha): Oculoskeletodental syndrome (ORPHA:557003, occasional)
- PIGL: Hyperphosphatasia-intellectual disability syndrome (ORPHA:247262, occasional); CHIME syndrome (OMIM:280000, 2/2)
- XRCC4: short stature, microcephaly, and endocrine dysfunction (OMIM:616541, occasional)
- MAP1B: periventricular nodular heterotopia 9 (OMIM:618918, 1/5)
- PIK3R1: SHORT syndrome (OMIM:269880)
- PUM1: neurodevelopmental disorder with motor abnormalities, seizures, and facial dysmorphism (OMIM:620719, 3/3)
- PTH1R: Eiken syndrome (OMIM:600002, 1/1)
- COLEC10: 3MC syndrome 3 (OMIM:248340, 1/7)
- FOXP1: FOXP1 Syndrome (ORPHA:391372, occasional)
- UGGT1 (UDP-glucose glycoprotein glucosyltransferase 1): Congenital disorder of glycosylation, type IICC (OMIM:621381, 1/1)
- INTU (inturned planar cell polarity protein): orofaciodigital syndrome 17 (OMIM:617926, 1/1)
- FGFR1: hypogonadotropic hypogonadism 2 with or without anosmia (OMIM:147950, occasional)
- MID2: intellectual developmental disorder, X-linked 101 (OMIM:300928, 1/6)
- DDX3X: Toriello-Carey syndrome (ORPHA:3338, occasional)
- CHSY1: temtamy preaxial brachydactyly syndrome (OMIM:605282, 10/10)
- DVL1: autosomal dominant Robinow syndrome 2 (OMIM:616331, 10/12); autosomal dominant Robinow syndrome 1 (OMIM:180700)
- NCAPG2: Khan-Khan-Katsanis syndrome (OMIM:618460, 1/2)
- ARID1A: Coffin-Siris syndrome (ORPHA:1465, frequent)
- UBAP2L: neurodevelopmental disorder with impaired language, behavioral abnormalities, and dysmorphic facies (OMIM:620494, 2/2)
- RHOA: ectodermal dysplasia with facial dysmorphism and acral, ocular, and brain anomalies (OMIM:618727, 2/7)
- OFD1: orofaciodigital syndrome I (OMIM:311200, 2/7)
- KDM6B: neurodevelopmental disorder with coarse facies and mild distal skeletal abnormalities (OMIM:618505, 8/8)
- SRCAP (Snf2 related CREBBP activator protein): Floating-Harbor syndrome (ORPHA:2044, occasional)
- SMARCD1: Coffin-Siris syndrome (ORPHA:1465, frequent)
- PTPN11: Noonan syndrome 1 (OMIM:163950)
- SLC29A3: H syndrome (OMIM:602782, 2/4)
- SMARCC2: Coffin-Siris syndrome (ORPHA:1465, frequent)
- SCN4A: paramyotonia congenita of Von Eulenburg (OMIM:168300, 1/1)
- IGF1R: Growth delay due to insulin-like growth factor I resistance (ORPHA:73273, frequent); growth delay due to insulin-like growth factor I resistance (OMIM:270450, 1/4)
- TOP2B: B-cell immunodeficiency, distal limb anomalies, and urogenital malformations (OMIM:609296, 3/6)
- ASCC3 (activating signal cointegrator 1 complex subunit 3): intellectual developmental disorder, autosomal recessive 81 (OMIM:620700, 1/11)
- ARID1B: Coffin-Siris syndrome (ORPHA:1465, frequent)
- ROR2: autosomal recessive Robinow syndrome (OMIM:268310, 17/21)
- TCF4 (transcription factor 4): Pitt-Hopkins syndrome (OMIM:610954)
- ARID2 (AT-rich interaction domain 2): Coffin-Siris syndrome 6 (OMIM:617808, 1/1); Coffin-Siris syndrome (ORPHA:1465, frequent)
- HOXA13: hand-foot-genital syndrome (OMIM:140000, 1/1)
- CDH1: blepharocheilodontic syndrome 1 (OMIM:119580)
- PCDHGC4: neurodevelopmental disorder with poor growth and skeletal anomalies (OMIM:619880, 3/19)
- DLX5: split hand-foot malformation 1 (OMIM:183600)
- TRAF7: cardiac, facial, and digital anomalies with developmental delay (OMIM:618164, 3/7)
- SMARCA4: Coffin-Siris syndrome (ORPHA:1465, frequent)
- SOX5: Lamb-Shaffer syndrome (OMIM:616803)
- RAC3: neurodevelopmental disorder with structural brain anomalies and dysmorphic facies (OMIM:618577, 1/1)
- NHEJ1: Cernunnos-XLF deficiency (OMIM:611291, 1/1)
- RALA: Hiatt-Neu-Cooper neurodevelopmental syndrome (OMIM:619311, 3/6)
- CDK13: congenital heart defects, dysmorphic facial features, and intellectual developmental disorder (OMIM:617360, 5/7)
- KIF7: Macrocephaly with Multiple Epiphyseal Dysplasia and Distinctive Facies (OMIM:607131, 5/5); Multiple epiphyseal dysplasia-macrocephaly-facial dysmorphism syndrome (ORPHA:166024, very frequent)
- PAX1 (paired box 1): otofaciocervical syndrome 2 (OMIM:615560, occasional)
- MAPK1: Noonan syndrome 13 (OMIM:619087, 1/7)
- PPP1R15B (protein phosphatase 1 regulatory subunit 15B): Primary microcephaly-mild intellectual disability-young-onset diabetes syndrome (ORPHA:391408, occasional)
- ZNF668: neurodevelopmental disorder with poor growth, large ears, and dysmorphic facies (OMIM:620194, 1/3)
- BRCA1: Fanconi anemia, complementation group S (OMIM:617883)
- POMP: proteasome-associated autoinflammatory syndrome 2 (OMIM:618048)
- MKRN3-AS1: Prader-Willi syndrome (OMIM:176270)
- DPF2: Coffin-Siris syndrome (ORPHA:1465, frequent)
- POLE: intrauterine growth retardation, metaphyseal dysplasia, adrenal hypoplasia congenita, genital anomalies, and immunodeficiency (OMIM:618336, 1/15)
- SNORD115-1: Prader-Willi syndrome (OMIM:176270)
- DLK1: Temple syndrome due to paternal 14q32.2 hypomethylation (ORPHA:254531, occasional); Temple syndrome due to paternal 14q32.2 microdeletion (ORPHA:254525, occasional); Temple syndrome due to maternal uniparental disomy of chromosome 14 (ORPHA:96184, occasional)
- BRAF: Noonan syndrome 1 (OMIM:163950)
- MED12: FG syndrome 1 (OMIM:305450); blepharophimosis - intellectual disability syndrome, MKB type (OMIM:300895, 2/5)
- PAX3: Waardenburg syndrome type 3 (OMIM:148820)
- ALX3: frontorhiny (OMIM:136760)
- PWRN1: Prader-Willi syndrome (OMIM:176270)
- ACVR1: Fibrodysplasia ossificans progressiva (ORPHA:337, frequent)
- SUZ12: Imagawa-Matsumoto syndrome (OMIM:618786)
- MED13L: Developmental delay-facial dysmorphism syndrome due to MED13L deficiency (ORPHA:369891, occasional); cardiac anomalies - developmental delay - facial dysmorphism syndrome (OMIM:616789)
- POR: Congenital adrenal hyperplasia due to cytochrome P450 oxidoreductase deficiency (ORPHA:95699, occasional)
- TRPS1: trichorhinophalangeal syndrome type I (OMIM:190350, 1/2)
- DPAGT1: DPAGT1-CDG (ORPHA:86309, occasional)
- CEP295: Seckel syndrome 11 (OMIM:620767, 4/4)
- NFIX: 19p13.3 microduplication syndrome (ORPHA:447980, occasional)
- PHGDH: Neu-Laxova syndrome 1 (OMIM:256520)
- PIGV: Hyperphosphatasia-intellectual disability syndrome (ORPHA:247262, occasional)
- POGZ: intellectual disability-microcephaly-strabismus-behavioral abnormalities syndrome (OMIM:616364, 4/16)
- FN1: Spondylometaphyseal dysplasia, 'corner fracture' type (ORPHA:93315, very rare)
- SNRPN: Prader-Willi syndrome due to translocation (ORPHA:177907, occasional)
- GJA1: Oculodentodigital dysplasia (ORPHA:2710, frequent); oculodentodigital dysplasia (OMIM:164200)
- PAN2: developmental delay with variable cardiac and renal congenital anomalies and dysmorphic facies (OMIM:621384, 1/1)
- SOX11: intellectual developmental disorder with microcephaly and with or without ocular malformations or hypogonadotropic hypogonadism (OMIM:615866, 2/2); Coffin-Siris syndrome (ORPHA:1465, frequent)
- FLVCR1: neurodevelopmental disorder with microcephaly, absent speech, and hypotonia (OMIM:621060, 1/1)
- PIGW: Hyperphosphatasia-intellectual disability syndrome (ORPHA:247262, occasional)
- TELO2: TELO2-related intellectual disability-neurodevelopmental disorder (OMIM:616954, 4/6); TELO2-related intellectual disability-neurodevelopmental disorder (ORPHA:488642, frequent)
- SCARF2: Van den Ende-Gupta syndrome (ORPHA:2460, occasional)
- NPR3: Boudin-Mortier syndrome (OMIM:619543, 1/4)
- STAMBP: microcephaly-capillary malformation syndrome (OMIM:614261)
- SMARCE1: Coffin-Siris syndrome (ORPHA:1465, frequent)
- NUP107: Galloway-Mowat syndrome 7 (OMIM:618348, 1/5); nephrotic syndrome, type 11 (OMIM:616730)
- SMARCB1: Coffin-Siris syndrome (ORPHA:1465, frequent)
- CDC6: Meier-Gorlin syndrome 5 (OMIM:613805)
- ATRX: intellectual disability-hypotonic facies syndrome, X-linked, 1 (OMIM:309580); alpha-thalassemia/impaired intellectual development syndrome, X-linked (OMIM:301040)
- NUP188 (nucleoporin 188): sandestig-stefanova syndrome (OMIM:618804, 2/2)
- TNXB: Classical-like Ehlers-Danlos syndrome type 1 (ORPHA:230839, occasional)
- PPFIA3: PPFIA3-related neurodevelopmental disorder (OMIM:621122, 2/4)
- TNNT3 (troponin T3, fast skeletal type): arthrogryposis, distal, type 2B2 (OMIM:618435)
- ERMARD: 6q terminal deletion syndrome (ORPHA:75857, occasional)
- SSR4: SSR4-congenital disorder of glycosylation (OMIM:300934)
- FIG4 (FIG4 phosphoinositide 5-phosphatase): Yunis-Varon syndrome (OMIM:216340, 1/1)
- WNK3: Prieto syndrome (OMIM:309610)
- NSMF: hypogonadotropic hypogonadism 9 with or without anosmia (OMIM:614838)
- SPRTN: progeroid features-hepatocellular carcinoma predisposition syndrome (OMIM:616200)
- EZH2: Weaver syndrome (OMIM:277590)
- WDR83OS (WD repeat domain 83 opposite strand): neurodevelopmental disorder with variable familial hypercholanemia (OMIM:621016, 2/14)
- BCOR: microphthalmia, syndromic 1 (OMIM:309800, 4/4)
- COL2A1 (collagen type II alpha 1 chain): spondyloepimetaphyseal dysplasia, Strudwick type (OMIM:184250, 1/2); Spondylometaphyseal dysplasia, 'corner fracture' type (ORPHA:93315, very rare)
- MEG3: Temple syndrome due to paternal 14q32.2 hypomethylation (ORPHA:254531, occasional); Temple syndrome due to paternal 14q32.2 microdeletion (ORPHA:254525, occasional); Temple syndrome due to maternal uniparental disomy of chromosome 14 (ORPHA:96184, occasional)
- KMT2A: Wiedemann-Steiner syndrome (ORPHA:319182, occasional)
- KIF15 (kinesin family member 15): 21q22.11q22.12 microdeletion syndrome (ORPHA:261323, frequent); braddock-carey syndrome 2 (OMIM:619981, 1/1)
- INPP5E (inositol polyphosphate-5-phosphatase E): Joubert syndrome 1 (OMIM:213300, 1/1)
- SIN3B: SIN3-related intellectual disability syndrome due to a point mutation (ORPHA:500166, occasional)
- G6PC3: autosomal recessive severe congenital neutropenia due to G6PC3 deficiency (OMIM:612541)
- SMC1A: Cornelia de Lange syndrome 2 (OMIM:300590); developmental and epileptic encephalopathy, 85, with or without midline brain defects (OMIM:301044, 1/1)
- POC1A: short stature-onychodysplasia-facial dysmorphism-hypotrichosis syndrome (OMIM:614813)
- SPOUT1: neurodevelopmental disorder with poor growth, seizures, and brain abnormalities (OMIM:621154, 1/1)
- PWAR1: Prader-Willi syndrome (OMIM:176270)
- BBS7: Bardet-Biedl syndrome 7 (OMIM:615984, 2/2)
- RBSN: congenital myelofibrosis with anemia, neutropenia, developmental delay, and ocular abnormalities (OMIM:620939, 1/3)
- SPART: Troyer syndrome (OMIM:275900); Autosomal recessive spastic paraplegia type 20 (ORPHA:101000, occasional)
- WNT5A: autosomal dominant Robinow syndrome 1 (OMIM:180700)
- KDM5C: KDM5C-related syndromic X-linked intellectual disability (ORPHA:85279, occasional)
- SOX4: Coffin-Siris syndrome (ORPHA:1465, frequent)
- MAP2K1: Noonan syndrome 1 (OMIM:163950)
- NIPBL: Cornelia de Lange syndrome 1 (OMIM:122470, 3/11)
- DCHS1: van Maldergem syndrome 1 (OMIM:601390)
- GPC4: Keipert syndrome (OMIM:301026, 5/9)
- ZFX: intellectual developmental disorder, X-linked, syndromic 37 (OMIM:301118, 1/18)
- NARS1: neurodevelopmental disorder with microcephaly, impaired language, and gait abnormalities (OMIM:619091, 3/22); neurodevelopmental disorder with microcephaly, impaired language, epilepsy, and gait abnormalities (OMIM:619092, 2/8)
- PCGF2 (polycomb group ring finger 2): turnpenny-fry syndrome (OMIM:618371)
- FGF10: Lacrimoauriculodentodigital syndrome (ORPHA:2363, occasional)
- MKRN3: Prader-Willi syndrome (OMIM:176270)
- EXOSC5: cerebellar ataxia, brain abnormalities, and cardiac conduction defects (OMIM:619576, 1/2)
- KMT2D: choanal atresia-athelia-hypothyroidism-delayed puberty-short stature syndrome (OMIM:620186, 1/9)
- HERC2: Prader-Willi syndrome (OMIM:176270)
- MAGEL2: Prader-Willi syndrome (OMIM:176270); Schaaf-Yang syndrome (OMIM:615547)

Genes in whose patients this phenotype was looked for and not seen (2):
- EMILIN1 (elastin microfibril interfacer 1): arterial tortuosity-bone fragility syndrome (OMIM:620908, 0/6)
- KICS2 : autosomal recessive intellectual developmental disorder 83 (OMIM:621100, 0/6)
